SATB1 (SATB homeobox 1)
Homo sapiens, ChEA3, GTEx co-expression library

Content: the 300 genes whose expression follows the factor's most closely across GTEx samples

Co-expressed genes (300):
ATXN1, C22orf39, PPP3CB, MARF1, CAMK2G, CAP2, CACNA2D1, SOBP, EIF4A1, FBXL17, PTGR3, EPM2A, STAU2, BEND5, ANO5, MEF2C, EIF4E3, PPM1L, VAPB, CIPC, AMIGO1, HINT3, TOB1-AS1, UBE2D4, ZNF25,
CBX7, SLC25A12, HERC1, RTN2, TRAPPC9, ZYG11B, NECAP2, ZNF853, AKAP6, DUSP26, PPP1R9A, RNH1, ANKRD46, FYCO1, UBE2QL1, TARS3, NR3C2, ZNF32, PRKAB2, KBTBD12, THRB, PRKN, GNRHR2, NIPSNAP2, SVIL,
DMD, DUSP3, XK, ZNF181, MTA2, NGRN, PKIA, PLCD4, PUM3, TRIM23, PCMTD1, RCHY1, MOAP1, PRKCQ, BCL7A, LRRC20, CKS1B, PRKAA2, FAM217B, AQR, XTBD1, SCHIP1, CRBN, PDK2, DIS3L,
SUCLA2, TTC7B, KLHDC2, TAPT1, NDUFA5, DCAF8, ANKMY2, SNRPB, PKNOX2, ZNF358, MLXIP, PELI3, KAT14, SNAPC5, PFN2, TMEM38A, ASB2, PYGO1, MEF2D, RB1CC1, CFL2, FAM47E, BZW1, CACNB1, PTBP1,
ANKRD39, ASB8, EIF4A2, SH3BGR, ZER1, PPP1R3F, MYPOP, PGM2L1, UBR3, LRIG1, SLC25A5-AS1, ALG8, AKTIP, NEURL1, ADCY2, KLHL24, ISCA1, RPRD1A, UBL4A, LMBRD2, ARIH2, SOX9-AS1, ANKLE2, ZNF41, HDAC4,
KCNQ5, ASB16, TBC1D17, UMAD1, TTC33, TCEA3, COQ7, PTGES3L, COX11, ZNF774, ACTL6A, RNF123, EEF1A2, CASTOR3P, TXLNB, POPDC1, ZNF302, FAXC, DNAJC19, SLC71A2, P2RX6, KIAA0408, LRRC47, NT5C1A, MIS18A,
SLC25A43, VPS50, BMERB1, S1PR2, EBAG9, ZNF142, AMPD1, ACTR1B, NDUFAF6, OSBPL1A, CHRM3, VDAC3, CD99L2, ACTG1, ILF2, CNOT9, SRSF9, LMOD3, GDE1, AP4S1, HNRNPF, LRRC2, C10orf71, POPDC3, DNMT1,
NBEA, HCN1, KCNMA1, JPH1, EIF4A3, CDCA4, RBFOX1, PYGM, MAPK9, UMPS, GNAI3, CLCN4, ACVR2B-AS1, DCAF6, SHISA4, ART1, AGL, STK25, SLC8A3, KCNC2, AMMECR1L, R3HDM1, PAX7, PLA2G12A, S100A10,
WNK2, RFWD3, DIP2C, TMOD4, MYOZ1, ALYREF, CAND2, CASQ1, SCAPER, TBR1, ZNF784, COA5, SLC1A5, CACNA1S, GATAD2A, NKIRAS1, GRSF1, EIF6, ACYP2, KCNJ11, C3orf80, PHKG1, WSB2, ZNF510, RBM18,
NECTIN2, KLHL34, H2AZ2, NXPE3, HERC2, SRPK3, SNRNP25, CENPO, USF3, TUSC2, LARGE1, YIPF7, DOK5, CIROZ, SCRN3, FBL, CMTM3, SS18, RAB12, CACNG6, BRIP1, CARHSP1, DBNDD1, RBBP8, ANKRD23,
RPL3L, EZH2, ST3GAL3, PFKM, CUL5, FKBP3, RCC2, KCNV1, MYOT, BTBD1, ADCY9, CDK12, QTRT2, MYL12B, RGS4, APTX, FHL3, PAQR7, TRDN, LRRTM4, SH3GL1, TP53, PDE4D, LINC01963, KIF1B,
CAV3, PLA2G4C, PHKB, MOCS2, RYR3, KIAA0232, KLHL33, EIF5A, VPS4A, SMTNL1, TBC1D13, SMDT1, NXT2, GNPAT, IFI16, OSER1-DT, KBTBD13, PGPEP1L, MAP3K20, RUVBL1, DUSP29, HOMER1, LBX1, HTR2A, WDR7
